Organism: Schizosaccharomyces pombe
Source: PomBase single-locus phenotype annotations

Genes whose perturbation gives this phenotype (2):
- nda3 (beta-1 tubulin): nda3-KM311 (amino_acid_mutation, Not assayed or wild type, microscopy) PMID:20967237
- cdc11 (SIN component scaffold protein cdc11): cdc11-119 (unknown, Not assayed or wild type, microscopy) PMID:20967237

Phenotype: nuclear division in absence of mitotic spindle
A cellular process phenotype in which the nucleus divides into two or more fragments, each enclosed by nuclear envelope and containing a DNA mass, in a cell that does not form a mitotic spindle or undergo cytokinesis. In these cells, the nucleus does not elongate into a dumbbell shape, but instead the nuclear envelope takes on a ruffled aspect and then eventually pinches into two nuclear masses.
Identifier: FYPO:0007859
Synonyms: nuclear division in absence of mitotic spindle during vegetative growth; nuclear fission; nuclear fission in absence of mitotic spindle
Parent terms: is a abnormal mitosis
Child terms with annotated genes: spindle pole body separation in absence of mitotic spindle (1); sister chromatid separation during nuclear fission (1); centromere clustering at nuclear periphery during nuclear division in absence of mitotic spindle (1)
